# Kidney Neoplasms

Organism: Homo sapiens
Source: miEAA, miRWalk Diseases mature

microRNAs (5):
hsa-miR-562, hsa-miR-429, hsa-miR-200b-3p, hsa-miR-200a-3p, hsa-miR-205-5p
